Organism: Homo sapiens
Source: Enrichr library Reactome 2022
Set type: genes taking part in a curated pathway
Resource: https://reactome.org/download-data

Genes (60):
- FOXG1 (forkhead box G1)
- TRPC3 (transient receptor potential cation channel subfamily C member 3)
- PTPN4 (protein tyrosine phosphatase non-receptor type 4)
- CREB1 (cAMP responsive element binding protein 1)
- AGO1 (argonaute RISC component 1)
- CAMK2A (calcium/calmodulin dependent protein kinase II alpha)
- NCOR2 (nuclear receptor corepressor 2)
- MEF2C (myocyte enhancer factor 2C)
- SST (somatostatin)
- NCOR1 (nuclear receptor corepressor 1)
- GRIN2B (glutamate ionotropic receptor NMDA type subunit 2B)
- CAMK4 (calcium/calmodulin dependent protein kinase IV)
- RBFOX1 (RNA binding fox-1 homolog 1)
- DLL1 (delta like canonical Notch ligand 1)
- GRIA2 (glutamate ionotropic receptor AMPA type subunit 2)
- SLC6A4 (solute carrier family 6 member 4)
- MOBP (myelin associated oligodendrocyte basic protein)
- TBL1X (transducin beta like 1 X-linked)
- HDAC1 (histone deacetylase 1)
- HIPK2 (homeodomain interacting protein kinase 2)
- TNRC6A (trinucleotide repeat containing adaptor 6A)
- LBR (lamin B receptor)
- SOX2 (SRY-box transcription factor 2)
- GPRIN1 (G protein regulated inducer of neurite outgrowth 1)
- HDAC2 (histone deacetylase 2)
- SGK1 (serum/glucocorticoid regulated kinase 1)
- AGO2 (argonaute RISC catalytic component 2)
- SIN3A (SIN3 transcription regulator family member A)
- FKBP5 (FKBP prolyl isomerase 5)
- GAD1 (glutamate decarboxylase 1)
- NOTCH1 (notch receptor 1)
- PTPN1 (protein tyrosine phosphatase non-receptor type 1)
- GAMT (guanidinoacetate N-methyltransferase)
- PTEN (phosphatase and tensin homolog)
- IRAK1 (interleukin 1 receptor associated kinase 1)
- AURKB (aurora kinase B)
- CALM1 (calmodulin 1)
- AGO4 (argonaute RISC component 4)
- HDAC3 (histone deacetylase 3)
- DGCR8 (DGCR8 microprocessor complex subunit)
- MECP2 (methyl-CpG binding protein 2)
- SLC2A3 (solute carrier family 2 member 3)
- CAMK2G (calcium/calmodulin dependent protein kinase II gamma)
- TNRC6B (trinucleotide repeat containing adaptor 6B)
- CRH (corticotropin releasing hormone)
- GAD2 (glutamate decarboxylase 2)
- PVALB (parvalbumin)
- OPRM1 (opioid receptor mu 1)
- CAMK2B (calcium/calmodulin dependent protein kinase II beta)
- RNMT (RNA guanine-7 methyltransferase)
- TBL1XR1 (TBL1X/Y related 1)
- OPRK1 (opioid receptor kappa 1)
- AGO3 (argonaute RISC catalytic component 3)
- PRKCA (protein kinase C alpha)
- GRIN2A (glutamate ionotropic receptor NMDA type subunit 2A)
- MOV10 (Mov10 RNA helicase)
- TNRC6C (trinucleotide repeat containing adaptor 6C)
- PPARG (peroxisome proliferator activated receptor gamma)
- GPS2 (G protein pathway suppressor 2)
- CAMK2D (calcium/calmodulin dependent protein kinase II delta)

Gene list: Transcriptional Regulation By MECP2 R-HSA-8986944
